Disease: atransferrinemia
Species: Homo sapiens
Database: GenCC gene-disease validity submissions
Identifier: MONDO:0008846

Genes (1):
- TF (transferrin): limited (autosomal recessive, Ambry Genetics); moderate (autosomal recessive, ClinGen) PMID:10910930 PMID:10945247; strong (autosomal recessive, Genomics England PanelApp); strong (autosomal recessive, Labcorp Genetics (formerly Invitae)) PMID:10910930 PMID:11110675; 2 more
